GPD2 (Saccharomyces cerevisiae): relations recorded in curated interaction databases

GPD2 interacts with CCR4 (BioGRID) [PMID 29158339]; RAD1 (IntAct/BioGRID) [PMID 11805837]; SSA1 (IntAct) [PMID 19536198].